# Pericardial, Heart

Organism: Mus musculus
Source: singleCellBase
Tissue: Heart

Markers, PMID 32698686 (5):
- Igfbp5 (insulin-like growth factor binding protein 5)
- Igfbp6 (insulin-like growth factor binding protein 6)
- Msln (mesothelin)
- Myl7 (myosin, light polypeptide 7, regulatory)
- Upk3b (uroplakin 3B)

Papers: Single-Cell Transcriptomic Profiling of Vascular Smooth Muscle Cell Phenotype Modulation in Marfan Syndrome Aortic Aneurysm
